autosomal recessive isolated ectopia lentis 2
Rattus norvegicus, Alliance of Genome Resources disease annotations

An isolated ectopia lentis that has material basis in homozygous or compound heterozygous mutation in the ADAMTSL4 gene on chromosome 1q21.

Identifier: DOID:0111149
Synonyms: ECTOL2; Isolated Ectopia Lentis, Autosomal Recessive
Parent terms: is a autosomal recessive disease; is a isolated ectopia lentis
Evidence codes: IEA electronic annotation

Associated genes (1):
- Adamtsl4 (ADAMTS-like 4): implicated via orthology, IEA based on ADAMTSL4 (Hsa), Adamtsl4 (Mmu)
